# Positive Regulation of Interleukin-6 Production (GO:0032755)

Organism: Homo sapiens
Source: Enrichr library GO Biological Process 2026
Set type: genes annotated to a Gene Ontology biological process
Resource: http://www.geneontology.org/

Genes (78):
IFIH1, IL17RA, AGER, TLR2, SIGLEC16, LPL, TSLP, NOS2, TLR7, TLR3, CD74, TNFSF4, TWIST1, AKIRIN2, PLCG2, ARHGEF2, CLEC7A, IL16, TLR6, LGALS9, LEP, NOD2, DHX35, SETD4, IL6R,
PYCARD, SPHK2, POU2AF1, BSG, TLR1, TLR9, CARD9, DEFB124, IL1B, C1QTNF4, ISL1, IL17F, IL1A, SYK, TGFB1, HSPD1, RIGI, IFNG, IL17D, DHX9, MAVS, TYROBP, MAPK13, TNF, LBP,
HMGB1, NLRP10, LILRB2, APP, IL17A, XBP1, BCL10, TLR8, WNT5A, HYAL2, TIRAP, LILRA5, IL6, LILRA2, SCIMP, POU2F2, F2RL1, CYBA, TLR4, F2R, AIF1, RELA, INAVA, RAB7B, IL33,
EREG, MYD88, STAT3
